Gene list: Esophagus - Muscularis Female 40-49
Species: Homo sapiens
Database: Enrichr library GTEx Tissues V8 2023
Set type: genes expressed above or below average in a tissue or tissue sample
Resource: https://gtexportal.org/home/

Up-regulated or higher (84):
ABCC1, ACTG2, ACTN1, ADCY5, ADH5, ANKS1A, ANTXR2, ARHGAP10, ARMC9, ARSB, BCHE, BTC, CACNA1H, CACNB2, CALD1, CHRM3, CNTNAP3, COL4A5, COL4A6, CYSLTR1, DAAM2, DGKG, DPYSL3, EML1, EPHA7,
FBXO30, FNBP1, FOXF2, FOXP1, GPC4, GRPR, HLF, HOXA4, HPSE2, HTR2B, IGSF9B, ITGA1, JPH2, KANK2, KCNMB1, KCNQ4, KIAA0753, KITLG, LHCGR, LPP, LSM11, MYH11, MYL9, MYLK, NKX6-1,
NRP2, NTN1, PALLD, PARVA, PGM5, PLEKHO1, PPP1R12A, PRUNE2, PYGB, RARB, RGMA, RGMB, RSPO3, S1PR3, SACK1D, SCUBE1, SEMA3A, SEMA3E, SGMS2, SLC27A6, SLC2A12, SLITRK3, SMTN, SORBS1, STON1,
SYDE2, SYNM, SYNPO2, TPBG, TRPC6, TTC23, WLS, WWTR1, ZNF503
